HOXA4 (Homo sapiens): relations recorded in curated interaction databases

HOXA4 interacts with ANKHD1 (BioGRID) [PMID 33961781]; ANKRD17 (BioGRID) [PMID 33961781]; BMI1 (IntAct) [PMID 34316702]; C4A (BioGRID) [PMID 33961781]; LRP1 (BioGRID) [PMID 33961781]; RABGAP1 (BioGRID) [PMID 33961781]; RABGAP1L (BioGRID) [PMID 33961781]; RNH1 (BioGRID) [PMID 33961781]; SIRT5 (BioGRID) [PMID 33961781]; SNAPC4 (BioGRID) [PMID 33961781]; TRIM25 (BioGRID) [PMID 29117863]; ZRANB1 (BioGRID) [PMID 35944360].